Organism: Rattus norvegicus
Source: Gene Ontology annotations
Aspect: biological process
Evidence codes: ISO sequence orthology

Genes annotated directly (2):
- Fgl2 (fibrinogen-like 2): acts upstream of or within, ISO
- Ifnl1 (interferon, lambda 1): involved in, ISO

GO term: negative regulation of memory T cell differentiation
Any process that stops, prevents, or reduces the rate of memory T cell differentiation.
Identifier: GO:0043381
Synonyms: down regulation of memory T cell differentiation; down-regulation of memory T cell differentiation; downregulation of memory T cell differentiation; negative regulation of memory T lymphocyte differentiation; negative regulation of memory T-cell differentiation; negative regulation of memory T-lymphocyte differentiation
Parent terms: is a negative regulation of immune effector process; is a regulation of memory T cell differentiation; is a negative regulation of T cell differentiation; is a negative regulation of immune response
Regulates: negatively regulates memory T cell differentiation
